Organism: Homo sapiens
Source: ChEA3 tissue library, lung
Content: genes co-expressed with the factor in samples of this tissue

Co-expressed genes (300):
SRRM3, VWA5B2, SEPTIN3, CARMIL3, PEX5L, RAB39A, ADCY1, KIF1A, CLSTN2, TUBB2B, HOXD13, PPM1E, PAX2, ADCYAP1R1, NXPH1, RIMS3, SERPINE3, KIF5A, DMRTB1, CRMP1, XKR7, RP11-51E20.1, CENPUP2, DPYSL5, CLVS2,
ACTL6B, KYNUP3, IRGC, GOLGA2P6, KLF8P1, CBX1P5, AC115115.4, AC110754.3, MEP1AP4, SLC25A5P9, CST8, IGKV3OR22-2, DUTP4, OR4K5, SH3GL2, RP5-964H19.2, RP1-131F15.2, RPL6P21, RP11-558F24.2, FOXN4, ST8SIA3, RP11-959F10.5, ADAM22, UBE2QL1, AC140725.8,
ACTG1P16, RIMBP2, EPO, MTND5P28, BOD1L2, LMX1A, RPL29P2, HEPACAM2, INA, INSM1, AC006987.6, SLC29A4P1, SOWAHA, KCTD16, FAM197Y9, ZNF705D, RP11-527L4.9, CHRNB2, TMEM74, BTBD3, CCDC92B, POU5F1P5, LCE1B, CACNA1B, RPL23AP22,
VENTXP5, TMEM121B, STXBP5L, TTBK1, PODXL2, TAGLN3, PROX1, ATP2B2, DLX5, KIF5C, STMN3, SV2B, CAMK2N2, RP11-243J16.8, ONECUT2, GDAP1L1, GHRH, UGT2A2, POU2F3, MNX1, TECTB, DLX1, CSPG5, KCNH2, SCGB1D2,
AKAIN1, SCML2, ZIC3, CBFA2T2, AF165138.7, CH507-42P11.1, SCG3, HES6, KCNH8, KCNC1, MIR9-1HG, LINGO2, DNAJC6, RPS6P21, BRSK2, AC092638.2, MAGEC1, PCLO, MAPK4, TMEM207, GAD2, LRRC14B, MEX3A, NMNAT2, ZIC2,
RP11-655G22.2, ADGRL1, HCN3, TMEM179, GJA1P1, RNF182, PAK5, FAM171A2, TMEM178B, CDK5R2, SCRT1, CHRNA4, ELAVL4, TMEM151B, GOLGA8S, IPO8P1, KCNMB2, CERS6, NKAIN1, RP11-638L3.4, MAGEB1, NCAM1, GSX2, KLHL1, MAPK8IP2,
ASTN1, CACNG3, DGKI, REXO1L6P, RP11-618I10.1, HMX3, BEX1, CDH22, AC002310.17, TRIM36, RUNDC3A, NRBF2P4, AC013470.8, ATP1A3, MARCKSL1, MAP2, SBK1, CSRNP3, CDH4, SYP, HMX2, VN1R11P, UNC13A, RP11-718L23.1, MYEF2,
DPF1, SLITRK3, B4GALNT4, GAN, RP11-5A19.5, PRR9, GPR63, KLF15, GPC2, MAP7D2, OGDHL, BRSK1, CRB1, ERLIN2, ZSWIM5, SPRR2E, TGIF2LX, SNAP91, RETNLB, AMBN, ST18, RP11-419C19.1, HOXD3, SHISA7, ENTPD8,
HOXA10, SMG7, FAM181B, ANKRD13B, NKAIN2, RP11-364B14.3, ARK2C, BSN, SLC13A3, PIANP, SRSF1P1, POU2AF2, KCNA1, DDC, RBMY2FP, ZIC1, STMN2, SLIT1, CBX5, CTD-2134P3.2, JAKMIP2, KCNB2, AVIL, PDZD4, GPR12,
UCN3, CFHR3, NXPH4, GRM2, CELSR3, NOL4, NPM2, CBX2, AICDA, SYT4, ATP8A2, SLC38A3, USP41P, GRIA4, CAMKV, SLC45A2, CELF3, HOXC4, LGALS14, CASKIN1, LINGO1, TFDP1, SLCO5A1, SEMA6C, ABHD17AP6,
GRIA2, OR8B5P, DLGAP3, LCNL1, ADGRB2, FOXG1, STMN1, LMOD2, IGSF21, RP5-928E24.4, ELAVL3, UTS2R, FBLL1, ANKRD20A7P, LIN28B, RP13-278H16.2, SNAI1P1, TOPBP1, RCOR2, SLC35D3, ARHGAP33, ST8SIA5, LHFPL4, RP11-834C11.12, CRACD,
PLEKHG4B, NOVA1, DUSP26, HPCA, RP11-329N22.2, RFPL4B, RP11-722G7.1, LRRC63, DPYSL3, IL17RB, CXXC4, CCDC177, WASF1, AC004019.10, ADAM20P1, ADGRL3, RND2, PGAP1, CCKBR, SMC1A, PEX12P1, MAFA, TLCD3B, HOXD10, ASCL1

Transcription factor: POU3F2 (POU class 3 homeobox 2)
